Organism: Homo sapiens
Source: Probes & Drugs

Targets (4):
- ADORA2A (adenosine A2a receptor): biochemical pActivity 8.12; cellular pActivity 8.12
- ADORA1 (adenosine A1 receptor): cellular pActivity 7.21
- ADORA2B (adenosine A2b receptor): cellular pActivity 6.11
- ADORA3 (adenosine A3 receptor): cellular pActivity 5.19

Compound: PD242930
